PMC4122406-pone.0104158.s012.pdf-6-HOXA13 HOXA13
Homo sapiens, Enrichr library Rummagene transcription factors

Study: PMC4122406
Set type: gene sets mined from supplementary tables of open-access papers
Resource: https://rummagene.com/

Genes (61):
- ACSS1 (acyl-CoA synthetase short chain family member 1)
- ACTG1 (actin gamma 1)
- APH1B (aph-1B gamma-secretase subunit)
- BAK1 (BCL2 antagonist/killer 1)
- BCAR3 (BCAR3 adaptor protein, NSP family member)
- BTG3 (BTG anti-proliferation factor 3)
- CBR3 (carbonyl reductase 3)
- CD34 (CD34 molecule)
- CDCA7 (cell division cycle associated 7)
- CLEC14A (C-type lectin domain containing 14A)
- COG2 (component of oligomeric golgi complex 2)
- CTHRC1 (collagen triple helix repeat containing 1)
- CTSL (cathepsin L)
- CTSV (cathepsin V)
- DDAH2 (DDAH family member 2, ADMA-independent)
- DHDDS (dehydrodolichyl diphosphate synthase subunit)
- DLK1 (delta like non-canonical Notch ligand 1)
- DNAJB6 (DnaJ heat shock protein family (Hsp40) member B6)
- EEF1A2 (eukaryotic translation elongation factor 1 alpha 2)
- EIF5A2 (eukaryotic translation initiation factor 5A2)
- EMILIN2 (elastin microfibril interfacer 2)
- FLNC (filamin C)
- GPX7 (glutathione peroxidase 7)
- H2AC25 (H2A clustered histone 25)
- H2AC4 (H2A clustered histone 4)
- H2AC8 (H2A clustered histone 8)
- HES6 (hes family bHLH transcription factor 6)
- IGF2BP1 (insulin like growth factor 2 mRNA binding protein 1)
- IMPDH1 (inosine monophosphate dehydrogenase 1)
- MSTO1 (misato mitochondrial distribution and morphology regulator 1)
- MYO5A (myosin VA)
- NFE2L3 (NFE2 like bZIP transcription factor 3)
- NINJ2 (ninjurin 2)
- PAPSS1 (3'-phosphoadenosine 5'-phosphosulfate synthase 1)
- PARP12 (poly(ADP-ribose) polymerase family member 12)
- PDGFRB (platelet derived growth factor receptor beta)
- PFKP (phosphofructokinase, platelet)
- PITX1 (paired like homeodomain 1)
- PNMA1 (PNMA family member 1)
- PPP1R2 (protein phosphatase 1 regulatory inhibitor subunit 2)
- PPP1R2B (PPP1R2 family member B)
- PPP1R2P1 (protein phosphatase 1 regulatory inhibitor subunit 2 pseudogene 1)
- PRR3 (proline rich 3)
- PXYLP1 (2-phosphoxylose phosphatase 1)
- RAB11FIP4 (RAB11 family interacting protein 4)
- RAB5C (RAB5C, member RAS oncogene family)
- RPL39L (ribosomal protein L39 like)
- SCGN (secretagogin, EF-hand calcium binding protein)
- SPARC (secreted protein acidic and cysteine rich)
- STEAP1 (STEAP family member 1)
- STEAP1B (STEAP family member 1B)
- STXBP6 (syntaxin binding protein 6)
- TBL2 (transducin beta like 2)
- TERT (telomerase reverse transcriptase)
- THBS4 (thrombospondin 4)
- THY1 (Thy-1 cell surface antigen)
- TMEM119 (transmembrane protein 119)
- TPM2 (tropomyosin 2)
- TUBB2B (tubulin beta 2B class IIb)
- UCHL1 (ubiquitin C-terminal hydrolase L1)
- ZNF606 (zinc finger protein 606)
